Transcription factor: SETBP1 (SET binding protein 1)
Species: Homo sapiens
Database: ChEA3 tissue library, heart
Content: genes co-expressed with the factor in samples of this tissue

Co-expressed genes (300):
ARID2, TTC28, DICER1, ZNF445, NOL9, SLC60A2, CHD2, SMAD2, RAD54L2, ZNF587, ZNF43, CHRNA7, DDX17, ZNF318, SP1, SETD2, FAT3, HTT, CHD8, ZBTB8B, MDM4, MEIOC, UNC5C, BAZ1B, USF3,
HUWE1, ZNF207, ARHGAP32, CHD6, MRTFB, PYGO1, LRP6, RREB1, ZNF423, RNFT2, RFX3, VAV3, ADGRG2, ZNF462, FAM193A, NUP155, UBN2, ZNF708, CPSF6, NCBP3, DNAJB7, CBX5, SIMC1, TCF20, NUP153,
SMAD9, ZNF737, SFPQ, TAS2R4, RPRD2, PRKDC, PROM2, MSL2, MED28, ZNF430, KIAA1217, SLX4IP, AGO3, PBX1, STAG3, MAPK10, TUT4, ZNF519, ICE2, PHACTR2P1, DENND11, MBD5, REST, SECISBP2, NRIP1,
ZNF726, NSD3, AGO1, SIM1, KMT2A, ZNF714, LRRIQ1, SRP72P2, RANBP2, UTP20, BMPR1A, FAM227A, ATF7IP, RBM26, ANKRD17, SIX4, BDP1, CCDC14, ZNF606, ATRNL1, MEIS1, MPHOSPH9, MTOR, PDS5B, ZNF431,
CAMSAP1, PRPF8, MED13L, ZNF652, ZNF592, XRCC2, CEP350, TFDP2, TNRC6B, MAPKAPK5, SLC16A10, TNKS, FUT9, HIP1, EMSY, FREM1, HNRNPH1, BCL2L14, TPR, GNAL, SPEN, KANSL1, RBSN, CELF1, TNRC6C,
ZNF426, TMPO, FRAS1, ZNF660, POU2F1, ZNF124, TCF12, SSBP2, RBM28, GPALPP1, WDR27, MDN1, SCAF8, PHACTR4, ZNF507, TP53BP1, ZNF516, POGK, BPTF, DNAH7, SETDB1, JAG1, SUDS3, TRMT10B, U2SURP,
QSER1, NIPBL, CDK5RAP2, CENPC, ZNF532, ZSCAN29, ZSCAN25, LATS1, ZNF236, FZD3, CHAF1B, CECR2, USP17L2, SENP5, OTUD3, MAP2K6, TCEANC2, ZFP62, ZNF268, ZNF521, UTY, RBM33, ZNF623, ZBTB34, RUFY3,
NTRK2, AFDN, HELB, LIFR, CFAP221, ICE1, ZFYVE9, POLE, ZSCAN12, GON4L, FBXW12, CNTRL, ZKSCAN3, SON, ZNF557, CLCN5, ZGRF1, KIAA1958, PRDM10, CTTNBP2, DDX6, MCM8, RBM12, MSH5, KDM3B,
SYNRG, DNAH6, CSPP1, CNKSR3, AHCTF1, DMTF1, ZNF678, BOD1L1, CKAP5, ERCC6L2, HDAC4, ADAM22, ANGEL2, FOXJ3, MAGI3, UTRN, SLC3A1, AMER1, AFF1, FAT2, SENP7, CDKAL1, STOX1, ZNF681, SLC25A21,
SMYD4, BTBD7, GIGYF2, AKAP5, ZNF562, CRKL, HNRNPR, ZNF85, TSHZ2, CTCF, PRR14L, ZCCHC14, BRIP1, FUBP1, DENND2C, MRPL42, POMK, CDH7, TLK2, ESCO1, ATP6V0A2, SPAG17, ZRANB3, TIA1, ZNF551,
MFSD1P1, ZNF33A, CHD4, ABI2, SIN3A, NHSL2, HEATR6, FAM169A, ZNF451, ATAD2B, SPATA31G1, RALGAPA2, CCNT2, TTI1, DYRK1A, MED12, GRK3, SUV39H2, ITPR1, RNF168, PTPRG, MTPAP, ADGRV1, NET1, ZNF776,
MBTD1, ZNF26, NCOR1, ZBTB8A, LIN54, ZNF644, C8orf44, ARMC3, ZNF7, ZDBF2, USP42, ZNF37BP, LRIG3, MAP3K4, UBR5, ZNF107, TTC17, ZNF141, RPS20P22, PUM1, KIF1B, N4BP2, TNRC6A, PIK3C2B, GPATCH8
